Disease: polyposis syndrome, hereditary mixed, 2
Species: Homo sapiens
Database: GenCC gene-disease validity submissions
Identifier: MONDO:0012405

Genes (1):
- BMPR1A (bone morphogenetic protein receptor type 1A): strong (autosomal dominant, Genomics England PanelApp)
